# developmental cardiac valvular defect

Organism: Caenorhabditis elegans
Source: Alliance of Genome Resources disease annotations
Evidence codes: IEA electronic annotation

A physical disorder that has material basis in homozygous or compound heterozygous mutation in the PLD1 gene on chromosome 3q26.

Associated genes (2):
- pld-1 (Phospholipase): implicated via orthology, IEA based on PLD1 (Hsa), SPO14 (Sce)
- K07E3.4 (formate--tetrahydrofolate ligase): implicated via orthology, IEA based on MTHFD1 (Hsa)

Identifier: DOID:0080633
Synonyms: cardiac valvular dysplasia 1; CVDP1; PLD1-related condition; PLD1-RELATED DISORDERS
Parent terms: is a Cardiac Valvular Dysplasia
